Organism: Homo sapiens
Source: Rat Genome Database disease ontology annotations
Evidence codes: EXP inferred from experiment; IAGP association of genotype and phenotype; IEP expression pattern; IMP mutant phenotype; ISO sequence orthology

Genes annotated directly (15):
- ACE (angiotensin I converting enzyme): IEP PMID:15881283
- CD36 (CD36 molecule (CD36 blood group)): ISO PMID:20950462
- DEFB4A (defensin beta 4A): IEP PMID:11296379
- HLA-DRB1 (major histocompatibility complex, class II, DR beta 1): susceptibility, IAGP PMID:15881283
- IFNG (interferon gamma): ISO PMID:19060451
- IFNGR1 (interferon gamma receptor 1): IAGP PMID:15589309; IAGP PMID:21266457
- IL12RB1 (interleukin 12 receptor subunit beta 1): IAGP from ClinVar PMID:25741868
- IL22 (interleukin 22): IMP PMID:19864591
- IL32 (interleukin 32): ameliorates, IMP PMID:25820174
- MIR146A (microRNA 146a): ISO PMID:27025258
- RIPK3 (receptor interacting serine/threonine kinase 3): ameliorates, ISO PMID:28401933
- SLC11A1 (solute carrier family 11 member 1): ISO PMID:11821237
- STAT1 (signal transducer and activator of transcription 1): EXP from CTD PMID:11452125
- TNFRSF8 (TNF receptor superfamily member 8): EXP from CTD PMID:15316035
- TNFSF8 (TNF superfamily member 8): EXP from CTD PMID:15316035

Further genes annotated to more specific terms (168):
IL4R CCDC88B RIPK2 GSTM1 DDIT3 FLG GSTT1 KIT CCR5 CYP2B6 IFNGR2 TLR2 HLA-DQB1 CEBPB IL12B ITIH4 RORC CD209 LACC1 IL4 GGT1 RAB32 PLAUR PIK3CG FCGR1A
IRF1 EGFR IL27 IDO1 TNF TIRAP AOC3 IL27RA ASAP1 CYP27B1 ADIPOQ CFTR LCN2 IL6R CD8A AGER IL1A CCL22 HAS1 CCL2 IL17A CCR2 IL6 CYBB GBE1
MIF SP110 NFE2L2 SPP1 ADAM17 F2 CCL4 IL1R1 PDCD1 LRRK2 CXCL2 C3 TREM1 HLA-DQA1 ATF3 IL15 C1R GBP5 TLR1 TLR6 MMP8 IL17F NAT2 CCL19 IL1RN
CD1D IL1B NFKBIA TBX21 CXCL6 IL10 CXCL8 KIR3DL1 CYP2C19 CCL5 CD274 CISH TLR9 HAVCR2 CD86 HLA-DPB1 TF BTNL2 ADA BATF3 JUN MRC1 ISG15 TNC TNFSF15
TAP1 CD40LG BATF2 HLA-B GPA33 IL33 NOD2 CD163 KIR3DS1 IL13 ALOX5 CXCL10 IL23A CRP STING1 TLR4 KLRK1 SPPL2A NRG1 VDR ABCB1 CORO1A CXCL9 GC MIR30A
CIITA MMP3 PARL CCL1 MARCO CCDC122 IRGM CLEC4M SFTPA1 MMP9 CFB GZMA CXCL5 TNFRSF1B IL23R EREG HP MMP7 ADA2 TLR10 CHIT1 IL18 CD14 MBL2 RORA
GSN FOXP3 PDCD1LG2 TLR8 AKT1 CBS IRAK1 NOS2 PTGDR2 TAP2 DUSP14 IKBKG IL33R PTPN22 LTA IRAK3 MICA HLA-A

Disease: Mycobacterium Infections
Infections with bacteria of the genus MYCOBACTERIUM.
Identifier: DOID:9001415
Synonyms: Mycobacterial Disease; mycobacterium infection
Parent terms: is a Actinomycetales Infections
Child terms with annotated genes: immunodeficiency 86 (1); immunodeficiency 88 (1); immunodeficiency 31B (1); leprosy (35); tuberculosis (152); Paratuberculosis (6); Nontuberculous Mycobacterium Infections (24)
